Organism: Homo sapiens
Source: Gene Ontology annotations
Aspect: biological process
Evidence codes: IDA direct assay; IEA electronic annotation; IMP mutant phenotype; ISS sequence or structural similarity

Genes annotated directly (6):
- AJUBA (ajuba LIM protein): involved in, IDA PMID:22286099
- CHCHD2 (coiled-coil-helix-coiled-coil-helix domain containing 2): involved in, IDA PMID:23303788
- MIR210 (microRNA 210): involved in, IMP PMID:20436681; IDA (occurs in mesenchymal stem cell) PMID:26780211
- ROCK2 (Rho associated coiled-coil containing protein kinase 2): involved in, ISS (occurs in aortic endothelial cell)
- STAT3 (signal transducer and activator of transcription 3): involved in, IEA
- USP19 (ubiquitin specific peptidase 19): involved in, IMP PMID:22128162

Further genes annotated to more specific terms (17):
DDAH1, DNMT3A, DRD2, EGLN1, ENO1, EPHA4, GRM5, HYOU1, KCNK2, MAP2K1, MIR145, MIR21, NFE2L2, NOL3, PIK3CB, PINK1, TMBIM6

GO term: regulation of cellular response to hypoxia
Any process that modulates the frequency, rate or extent of cellular response to hypoxia.
Identifier: GO:1900037
Synonyms: regulation of cellular response to hypoxic stress; regulation of cellular response to lowered oxygen tension
Parent terms: is a regulation of cellular response to stress
Regulates: regulates cellular response to hypoxia
Child terms with annotated genes: negative regulation of cellular response to hypoxia (12); positive regulation of cellular response to hypoxia (5)
